Organism: Homo sapiens
Source: Harmonizome dataset DGIdb Drug Targets 2026
Set type: drug
Association: protein-drug associations by data aggregation and curation
Measurement: association by data aggregation

Genes (22):
HVCN1 TRPM1 CLCN4 GPR39 ZACN CLCN1 CLCN2 KCNJ4 GLRA3 ASIC3 GLRB TRPM2 GLRA2 ASIC1 GLRA1 GABRA4 GABRA6 GABRA3 GABRA2 GABRA5 GABRA1 ADRB2

Set: ZN2+
Link: https://dgidb.org/results?searchType=drug&searchTerms=ZN2+
